Organism: Homo sapiens
Source: ChEA3 tissue library, all tissues
Content: genes co-expressed with the factor in samples of this tissue

Co-expressed genes (300):
RP11-327P2.7, BNIP3P22, EIF1P4, RAB19, LOC100421166, FAM218A, NEK3, GAS2, CTD-2311M21.2, RO60, DYNC2I1, AP006285.1, AP006285.2, ABCA11P, C1orf167, DHFR2, AC007559.1, ZNF501, ZNF835, MORN4, EFNA5, IAH1, PRPS1P2, CEACAM22P, ZNF727,
NPM1P10, CFAP97D1, WSB1, AL365202.1, ACTR10, TCF23, PCDHA9, PRH1-PRR4, CCDC90B, UGT2A1, G6PC2, TSPYL1, MKRN3, PAAF1, GPRASP3, RP11-18B3.3, C3orf70, ZNF91, RP11-290H9.2, UBE2Q2P1, MKRN9P, KLHL28, GGTLC5P, PCDHGA8, RP11-797H7.1,
RP11-792A8.3, ZNF396, IZUMO2, ZIC4, FRA10AC1, COMMD2, PTBP2, RP11-168A11.4, ZFP14, STRN3, PABIR3, BEX4, PKD1L2, FAM219B, AC013474.4, RPL3P10, COQ5, HNRNPA1L3, RPL9P2, LRRC36, ALG9, LL0XNC01-116E7.4, ZKSCAN2, RP11-640N20.8, ZNF285,
FAM76A, TIPE3, PIGBOS1, POLN, ZNF19, SPACA6, INPP5B, CCDC157, YWHAQP5, EIF1B, ZNF431, SRP9, IFT56, ZNF738, TSG101, TRIM73, MRFAP1L1, YWHAQ, ASB9, MARCHF6, METTL3, FAM227A, SYNE4, TYW5, DDX50P1,
C6orf141, RP11-104G3.7, PDK1, OR4A14P, CTD-2192J16.17, CDH2, ST13P2, RP1-76C18.1, ZNF714, CCDC28A-AS1, AC156455.2, HADH, DMRTA1, KCTD1, PCDHA11, AL354828.2, AC005176.2, AC005189.6, CEP112, IPO5P1, ZNF674, CCDC38, BTF3L4, ADGRD2, ZNG1B,
PCDHA10, AP003068.18, DPYSL2, C12orf76, CROCCP3, HACE1, SPATA33, SKP1, ANKAR, RP4-635E18.9, ZNF25, FZD3, UBE2Q2P2, ZNF568, HMBOX1, FANCL, ZCWPW2, COX18, ZNF559-ZNF177, HCAR1, OPRD1, MSMO1, RP11-153M7.3, THSD7A, HNRNPA1P57,
NCMAP, MAB21L3, CRB1, BNIP3P1, CH17-60O17.11, IGHVII-44-2D, ZNF397, RPS20P21, PDE6A, ACRV1, CERS5, USHBP1, CRACR2A, ZNF582, CTD-2206N4.4, ZNF382, SOX11, RP11-566K19.12, ZBTB8B, GNG4, XXBAC-BPG111L9.8, AC140076.1, RD3, ZKSCAN3, STRC,
ETFRF1, RP11-111M22.2, RP11-27I1.6, AMZ2P1, GTF2IP7, CYP3A43, SRGAP3, TRBV5-4, SSR1, EEF1GP8, SPIN3, ZNF253, ZNF426, CRYZL1, SPACA7, SCGN, SLC36A2, NREP, ZNF548, PRSS40A, RP1-290F12.3, ZNF169, RP11-307A17.2, CCDC102B, TRA2A,
ZNF624, TSPAN3, ZNF785, GUSBP5, DTD2, ZNF713, IFT81, ZNF99, ESD, IFT57, EIF3EP2, CTC-359D24.3, ZNF177, TMEM242, BNIP3P28, INGX, KCNG4, PHYHD1, WNT9B, ZNF677, RPL21P44, KCNAB3, CCDC30, FBXO36, IGDCC4,
CATSPERG, AC010886.2, CTD-2521M24.4, RP11-506B6.7, UBXN2A, RP11-686G8.1, FAM153CP, ZNF195, TUBA1A, SLC35E2A, TRIM36, ZNF2, GDPD1, SMIM31, C2orf68, PLA2G2C, MORN3, GS1-124K5.2, VDAC1P1, DUSP26, DEPDC4, PSPHP1, KRT18P24, DUTP6, B9D1,
RP11-364M6.1, GOLGA8R, ZNF570, PDZD7, RP11-777B9.4, POLI, CHD7, AMN1, CD200, RP11-515E23.1, FGGY, KCNJ5, CTB-159G17.3, RPS6KL1, SLC2A11, SLC1A6, CLEC4C, ZNF385C, RP11-624J6.2, ZNF626, NFU1, XKR4, CTD-2285G11.1, EIF4BP9, RP11-251G23.2,
RP11-490K7.4, RAD52, RP11-597D13.7, RP11-809N15.3, MORF4L1, PROS2P, SRP14, CASP2, FAM171B, MEIOC, MTND4LP5, RP11-360O19.5, C2orf92, RP11-886H22.1, EPB41L4A, MEI4, RP5-1000K24.2, OLA1P2, GUSBP9, VPS50, DGKB, GUSBP2, FBXL2, ZNF793, WASHC2EP

Transcription factor: ZFP2 (ZFP2 zinc finger protein)
